Organism: Homo sapiens
Source: ChEA3 tissue library, adipose
Content: genes co-expressed with the factor in samples of this tissue

Co-expressed genes (300):
HSPG2, NFIX, PRR12, NOTCH3, CDC42BPB, SETD1B, PACS1, EHD2, NOTCH1, SETD1A, INF2, DAB2IP, TRIM8, PHLDB1, MICAL3, CTIF, BAHCC1, PRRC2B, MAP4, PLXND1, TNRC18, LRP5, MYO1C, TLE3, ZBTB7A,
RAPGEF1, PTPRF, KMT2B, ATN1, PLIN4, MYH14, NCKAP5L, CRTC1, BRD1, PLEKHG5, TNXB, ZMIZ1, AMOTL2, PML, LAMB2, GSE1, LTBP3, EHMT1, BCL9L, LENG8, PTPN23, NFIC, TAF4, SYVN1, TLN1,
TNS1, PITPNM2, ABCA2, MED15, NCOR2, MPRIP, BRD4, CHERP, PHF2, TNK2, BICRA, KIF26A, ADD1, RFX1, CNOT12, MEF2D, MAML1, ZMIZ2, RAI1, ARHGEF17, FBRS, ACTN4, RERE, SHANK3, RTEL1-TNFRSF6B,
MUM1, TNS2, SIN3B, PKD1P6, PKD1, MLXIP, CAMTA2, ADAMTS10, WASF2, PCDH1, DOCK6, MBD6, NFATC1, KANK2, DTX2, GIGYF1, ITPKB, FOXP4, WWC3, TAOK2, SEC16A, HIC1, LAMA5, KIFC3, ARHGEF1,
TSC2, TRAK1, RXRA, REXO1, SF1, PACS2, CMIP, SZT2, PDE4A, ECE1, ZNF865, SLIT3, KLC1, LRP1, PRRC2A, POLR2A, GAK, DENND1A, ARHGAP17, IQSEC1, MRTFA, LIMS2, FBRSL1, MINK1, NPIPA1,
KMT2D, ULK1, PRKD2, JAG2, SRRM2, DCHS1, ARID1A, HDAC7, PALM, KLHL29, CIC, TCF7L1, ENG, SMARCC2, ITGB4, CROCC, KLF2, ADGRL1, HCFC1, SLC12A4, LTBP4, RNF44, ZBTB46, PNPLA7, CREBBP,
LIPE, ZDHHC8, MED25, WWP2, MAPK8IP3, BCAM, ZCCHC24, LRCH4, SCARF1, ZNF362, MTA1, LARP1, PIEZO1, PRAG1, DNM2, NYNRIN, ANKRD11, FGFR1, DENND4B, TBC1D9B, KANSL1, POM121, ARHGEF40, PTPRS, ASPNAT,
PER1, MYO7B, CASKIN2, CSNK1D, PPP1R13B, ZNF592, EML3, ATXN2L, NPLOC4, SYNPO, TRAPPC9, KIF1C, MAP3K11, CBFA2T3, HECTD4, HNRNPUL1, PLEKHM1, EXD3, RASIP1, GDPD5, EP400, SSBP3, ZFP36L1, TPCN2, FHIP2B,
MZF1, MAFK, PHRF1, HIPK2, STK40, MCF2L, PNPLA2, TINAGL1, PKD1P1, NUMA1, AEBP1, COL18A1, TBCD, DMWD, MGLL, VWF, COL4A2, SMTN, MLLT6, SNX33, EPHB4, PEAR1, PIK3C2B, TRARG1, PIP5K1C,
MAST4, RREB1, ARHGAP31, PDZD2, TPPP, MLLT1, PDGFB, PHB1P19, TBC1D17, ERF, SOX18, ZNF703, ARHGEF10, WDR90, MYO15B, TTC7A, KHSRP, ZNF142, HERC2, NISCH, SOX13, BAZ2A, FRMD4A, GRK2, MTCL2,
ABCA3, INPP5E, SORBS3, DGKZ, POM121C, RP11-274B21.4, NPRL3, NACC2, FLYWCH1, CCDC88C, DTX2P1, ZNF276, CABIN1, COL15A1, CORO7, AC255361.1, AGPAT3, EHD4, CSNK1E, SOD3, TUBGCP6, TMEM63A, MIDEAS, SRCAP, CLCN7,
SFSWAP, SLC12A7, ZFP36L2, RELA, MNT, RAB11B, PCNT, RP11-274B21.3, ADGRA2, DOT1L, GNA12, ZBTB4, LRFN1, TMC6, AUTS2, GATAD2B, PLVAP, ROBO4, PCNX3, FAM193A, MAP3K6, TNS3, UNKL, GPR4, INTS1

Transcription factor: SKI (SKI proto-oncogene)
